Organism: Danio rerio
Source: FishEnrichr library Anatomy GeneRIF Predicted zscore
Set type: genes predicted for the term from their co-expression with genes already linked to it

Genes (37):
alcamb, amotl2a, bmp2a, boc, cav1, cd2ap, cdon, cemip2, crabp2a, dld, dlx3b, fbn3, fgfr1a, fgfr2, frem1b, fzd2, fzd7b, gli2a, gli2b, gpc4, ism1, jupa, lama1, lamb1a, net1,
notch3, ptch2, scarb2a, sfrp1a, smo, sparc, tp63, vangl2, wls, wnt5b, yap1, znf503

Gene list: chondroblast
